Gene set: Congenital hereditary endothelial dystrophy type I ORPHA:98975
Species: Homo sapiens
Database: Enrichr library Orphanet Augmented 2021
Set type: genes associated with a disease
Resource: http://www.orphadata.org/

Genes (101):
CLDN3, CKMT1B, EVPL, FUT3, SCNN1A, INAVA, ATP2C2, GRB7, PRRG2, TMC4, ARHGEF16, FTLP14, PRSS8, MST1R, ERBB3, OVOL2, PRR15L, LAD1, AGR2, C1orf116, DSP, CAMSAP3, CDH3, EPN3, ARHGAP8,
CGN, SOWAHB, CD164L2, CRB3, SACK1B, KRT19, ELF3, MAL2, PROM2, FXYD3, SACK1H, IGSF9, GRHL3, USP43, MARVELD3, CDC42BPG, C1orf210, FOXA1, MYH14, SPDEF, PRSS22, C6orf132, CDH1, WFDC2, BSPRY,
IL20RA, AP1M2, OVOL1, RBBP8NL, RIPK4, CKMT1A, SFN, ST14, IRF6, NHSL3, ESRP1, GRHL2, EPCAM, CHMP4C, RAB25, KRT8, CNKSR1, MISP, RAB17, BICDL2, TTC39A, CAPN13, SPINT1, KDF1, RHOV,
C11orf52, VWA2, TMEM61, LSR, TMPRSS2, ESRP2, TJP3, TSPAN1, CLDN7, CBLC, SMPDL3B, TMEM125, PRR15, B3GNT3, SLC52A3, HSD11B2, GJB3, CDS1, MYO5B, EPB41L4B, S100A14, EHF, NECTIN4, PKP3, CLDN4,
ALDH3B2
